# eeg abnormality

Organism: Homo sapiens
Source: Harmonizome dataset GWASdb SNP-Phenotype Associations
Set type: phenotype
Association: gene-phenotype associations by manual GWAS curation
Measurement: genetic association by data aggregation from genome-wide association and other genetic association studies

Abnormality observed by electroencephalogram (EEG), which is used to record of the brain's spontaneous electrical activity from multiple electrodes placed on the scalp. (Human Phenotype Ontology, HP_0002353)

Genes (11):
- KCNJ6 (potassium inwardly rectifying channel subfamily J member 6)
- SYT1 (synaptotagmin 1)
- BICD1 (BICD cargo adaptor 1)
- SGIP1 (SH3GL interacting endocytic adaptor 1)
- UGDH (UDP-glucose 6-dehydrogenase)
- ST6GALNAC3 (ST6 N-acetylgalactosaminide alpha-2,6-sialyltransferase 3)
- LIAS (lipoic acid synthetase)
- RPL9 (ribosomal protein L9)
- ARHGAP8 (Rho GTPase activating protein 8)
- SPINDOC (spindlin interactor and repressor of chromatin binding)
- RIPOR2 (RHO family interacting cell polarization regulator 2)

Link: http://jjwanglab.org/gwasdb/gwasdb2/gwasdb2/go_trait/HP:0002353
